Organism: Homo sapiens
Source: Enrichr library Rummagene transcription factors
Set type: gene sets mined from supplementary tables of open-access papers
Resource: https://rummagene.com/

Genes (22):
LONP2, PEX7, ABCD2, BCL2, ACADL, THRB, HSD11B1, CISD1, ACSL5, ACOX2, SAT1, PPARG, ACAA1, FOXO1, MIF, ALDH1A2, ECI1, AADAC, HAO1, CD36, LPL, PDK4

Gene set: PMC5836443-12864 2018 4568 MOESM5 ESM.xlsx-Oxidation Of Lipid 23 AR-DE gen-Symbol AR
Study: PMC5836443
